# L-aspartate catabolic process

Organism: Escherichia coli K-12
Source: Gene Ontology annotations
Aspect: biological process
Evidence codes: IMP mutant phenotype

The chemical reactions and pathways resulting in the breakdown of L-aspartate.

Genes annotated directly (1):
- aspA (aspartate ammonia-lyase): involved in, IMP PMID:33012071; IMP PMID:33754467

Identifier: GO:0006533
Synonyms: aspartate breakdown; aspartate catabolism; aspartate degradation
Parent terms: is a aspartate metabolic process; is a amino acid catabolic process; is a dicarboxylic acid catabolic process; is a proteinogenic amino acid catabolic process
